DLNP_86, allen brain
Homo sapiens, Human Reference Atlas ASCT+B tables

Located in: cerebral cortex
Organ: allen brain
References: Siletti, Kimberly et al. 2022. "Transcriptomic diversity of cell types across the adult human brain." bioRxiv. https://doi.org/10.1101/2022.10.12.511898; https://doi.org/10.1101/2022.10.12.511898

Gene markers (4):
ADRA1A, IFNG-AS1, PLPP3, PTPRT
